myosin complex (GO:0016459)
Rattus norvegicus, miEAA, GO Annotations indirect mature

microRNAs (2):
rno-miR-29a-3p, rno-miR-29c-3p
